PD232427
Homo sapiens, Probes & Drugs

Targets (10):
- ALOX15 (arachidonate 15-lipoxygenase): biochemical pActivity 4.6
- MAPT (microtubule associated protein tau): biochemical pActivity 4.7
- NPSR1 (neuropeptide S receptor 1): biochemical pActivity 4.9
- HSD17B10 (hydroxysteroid 17-beta dehydrogenase 10): biochemical pActivity 5.8
- HPGD (15-hydroxyprostaglandin dehydrogenase): biochemical pActivity 4.7
- LMNA (lamin A/C): biochemical pActivity 4.8
- ALDH1A1 (aldehyde dehydrogenase 1 family member A1): biochemical pActivity 4.4
- TSHR (thyroid stimulating hormone receptor): biochemical pActivity 4.7
- TP53 (tumor protein p53): biochemical pActivity 4.6
- HTT (huntingtin): biochemical pActivity 4.45
